Organism: Homo sapiens
Source: BloodGen3 blood transcription modules
Method: co-expression across 16 blood transcriptome conditions

Genes (15):
ANKRD22 EIF2AK2 EXOG FCGR1BP GALM HELZ2 HS.306876 MOV10 MT1A MT2A PARP10 RNF213 SP140 TIMM10 UBE2L6

Module: M15.86 Interferon
Module aggregate: A28
